Organism: Rattus norvegicus
Source: Gene Ontology annotations
Aspect: cellular component
Further genes annotated only to more specific terms: 6376
Evidence codes: IBA biological aspect of ancestor; IDA direct assay; IEA electronic annotation; ISO sequence orthology; ISS sequence or structural similarity

Genes annotated directly (16):
- Myo1b (myosin Ib): located in, IDA PMID:20610386
- Tomm20 (translocase of outer mitochondrial membrane 20): is active in, IEA; ISO
- Nphs2 (NPHS2 stomatin family member, podocin): is active in, IEA; ISO
- Thsd1 (thrombospondin type 1 domain containing 1): is active in, IBA | located in, ISO
- Cd2ap (CD2-associated protein): is active in, ISO
- Nphs1 (NPHS1 adhesion molecule, nephrin): is active in, ISO
- Pdcd10: located in, IDA PMID:32302649
- Slc1a1 (solute carrier family 1 member 1): located in, IDA (part of CA1 field of hippocampus; part of hippocampal neuron; part of presynapse) PMID:10701825; IDA (part of pyramidal neuron) PMID:9542890
- Coro1b (coronin 1B): located in, IDA (part of vascular associated smooth muscle cell) PMID:22619279; ISO
- Plec (plectin): is active in, ISO
- Atp1b2 (ATPase Na+/K+ transporting subunit beta 2): located in, IDA (part of cerebral cortex neuron) PMID:15294280
- Slc24a3 (solute carrier family 24 member 3): located in, IDA (part of epithelial cell of uterus; part of endometrium epithelium) PMID:21104767; IEA; ISO
- Nos1 (nitric oxide synthase 1): located in, IDA (part of cerebellar granule cell) PMID:23549614
- Smpd2 (sphingomyelin phosphodiesterase 2): is active in, IBA
- Cib2 (calcium and integrin binding family member 2): is active in, IBA
- Slc2a13 (solute carrier family 2 member 13): located in, IDA (part of astrocyte; part of hippocampal formation) PMID:11500374; IDA (part of brain; part of cerebral cortex) PMID:19607714; IEA; ISO

Genes annotated directly: located in, IEA; ISO (27):
- Actg2 (actin gamma 2, smooth muscle)
- Cdh5 (cadherin 5)
- Chrna2 (cholinergic receptor nicotinic alpha 2 subunit)
- Eppk1 (epiplakin 1)
- Fermt1 (FERM domain containing kindlin 1)
- Fyn (FYN proto-oncogene, Src family tyrosine kinase)
- Gap43 (growth associated protein 43)
- Icam2 (intercellular adhesion molecule 2)
- Inhbb (inhibin subunit beta B)
- Itgb1bp1 (integrin subunit beta 1 binding protein 1)
- Krt17 (keratin 17)
- Krt19 (keratin 19)
- Nkd2 (NKD inhibitor of WNT signaling pathway 2)
- Notch1 (notch receptor 1)
- Nox4 (NADPH oxidase 4)
- Pank1 (pantothenate kinase 1)
- Pgcka1 (PDCD10 and GCKIII kinases associated 1)
- Rac3 (Rac family small GTPase 3)
- Rdx (radixin)
- Slc12a2 (solute carrier family 12 member 2)
- Slc12a5 (solute carrier family 12 member 5)
- Slitrk6 (SLIT and NTRK-like family, member 6)
- Smoc2 (SPARC related modular calcium binding 2)
- Tacr1 (tachykinin receptor 1)
- Tspan18 (tetraspanin 18)
- Tubb3 (tubulin, beta 3 class III)
- Vangl2

Genes annotated directly: located in, IEA (21):
Ank1, Cttn, Dbn1, Dbnl, Epb42, Exoc2, Exoc4, Exoc8, Gna14, Hfe, Itch, LOC120100835, Mark2, Mr1, Plekhh2, Slc24a4, Utrn, Vom2r44, Vom2r45, Vom2r46, Vom2r47

Genes annotated directly: located in, ISO (54):
- Adgre1 (adhesion G protein-coupled receptor E1)
- Agap3 (ArfGAP with GTPase domain, ankyrin repeat and PH domain 3)
- Arhgef5 (Rho guanine nucleotide exchange factor 5)
- Axin1 (axin 1)
- Bax (BCL2 associated X, apoptosis regulator)
- Bcas3
- Cd34 (CD34 molecule)
- Cd36 (CD36 molecule)
- Cd36l1 (CD36 molecule like 1)
- Cdc42
- Cdh1 (cadherin 1)
- Cldn12 (claudin 12)
- Clu (clusterin)
- Dlg4 (discs large MAGUK scaffold protein 4)
- Efna5 (ephrin A5)
- Epha5 (EPH receptor A5)
- Ezr (ezrin)
- Fabp7 (fatty acid binding protein 7)
- Fblim1 (filamin binding LIM protein 1)
- Fut4 (fucosyltransferase 4)
- Hnrnpl (heterogeneous nuclear ribonucleoprotein L)
- Itga3 (integrin subunit alpha 3)
- Kdr (kinase insert domain receptor)
- Krt14 (keratin 14)
- Krt18 (keratin 18)
- Krt8 (keratin 8)
- LOC134486712 (platelet glycoprotein 4-like)
- Lyve1 (lymphatic vessel endothelial hyaluronan receptor 1)
- Magi1 (membrane associated guanylate kinase, WW and PDZ domain containing 1)
- Mbp (myelin basic protein)
- Msn (moesin)
- Nherf1 (NHERF family PDZ scaffold protein 1)
- Nid1 (nidogen 1)
- Odam (odontogenic, ameloblast associated)
- Orai1 (ORAI calcium release-activated calcium modulator 1)
- Pde4b (phosphodiesterase 4B)
- Pecam1
- Phb2 (prohibitin 2)
- Plin1 (perilipin 1)
- Ptprc (protein tyrosine phosphatase, receptor type, C)
- Rhoa (ras homolog family member A)
- Rhpn1 (rhophilin, Rho GTPase binding protein 1)
- Slc1a3 (solute carrier family 1 member 3)
- Slc8a1 (solute carrier family 8 member A1)
- Snorc (secondary ossification center associated regulator of chondrocyte maturation)
- Sprr1a (small proline-rich protein 1A)
- Stk26 (serine/threonine kinase 26)
- Svil (supervillin)
- Synpo (synaptopodin)
- Tubb4a (tubulin, beta 4A class IVa)
- Tubb4b (tubulin, beta 4B class IVb)
- Tubb5 (tubulin, beta 5 class I)
- Tubb6 (tubulin, beta 6 class V)
- Vcam1

Genes annotated directly: located in, ISS; ISO (4):
- Cib1 (calcium and integrin binding 1)
- Ctnnb1 (catenin beta 1)
- Nme2 (NME/NM23 nucleoside diphosphate kinase 2)
- Prkce (protein kinase C, epsilon)

GO term: cell periphery
The broad region around and including the plasma membrane of a cell, encompassing the cell cortex (inside the cell), the plasma membrane, and any external encapsulating structures.
Identifier: GO:0071944
Parent terms: is a cellular anatomical structure
Child terms with annotated genes: plasma membrane (6350); cell cortex (345)
